Tfap2c (transcription factor AP-2, gamma) (part 5 of 8)
Mus musculus, UniBind robust binding sites

Method: ChIP-seq peaks with a well-placed motif match, within 1000 bases of a transcription start site; from most of the collection's experiments

Genes with a site, most supported first, continued:
Gm5478, ENSMUSG00000116132, Krt6a, Krt5, Krt71, Krt72, Krt73, Krt2, Krt1, Krt76, Krt4, Krt78, Krt8, Tns2, Igfbp6, Csad, Zfp740, Gm9918, Slc61a1, Espl1, Gm49479, Pfdn5, Myg1, Aaas, Gm36246,
Prr13, ENSMUSG00000099112, Map3k12, Hoxc12, Hoxc11, Hoxc10, Hoxc9, Hoxc8, Hoxc6, Hoxc5, Mir615, Hoxc4, Gm10830, ENSMUSG00000101356, D930007P13Rik, Nfe2, Copz1, Gm49482, Zfp385a, Gtsf1, Pde1b, Ppp1r1a, ENSMUSG00000115448, Mefv, Zfp174,
ENSMUSG00000005983, Ift38, ENSMUSG00000103481, ENSMUSG00000080485, ENSMUSG00000083579, ENSMUSG00000085048, Dnase1, ENSMUSG00000084790, Trap1, Crebbp, Srl, Vasn, Nmral1, 4930562C15Rik, Mgrn1, Nudt16l1, Gm16861, Anks3, Dnaaf8, Septin12, Smim22, Gm42477, Rogdi, Glyr1, Ubn1,
Ppl, Sec14l5, Nagpa, AU021092, Alg1, Gm41414, ENSMUSG00000008658, Gm24579, Tmem114, Mettl22, Abat, ENSMUSG00000076039, ENSMUSG00000083505, Usp7, Grin2a, Rpl39l, ENSMUSG00000093251, Emp2, Gm1600, Tekt5, Nubp1, Tvp23a, Ciita, Clec16a, ENSMUSG00000087384,
Prm2, Prm3, Prm1, Gm21859, Litaf, ENSMUSG00000116274, Txndc11, ENSMUSG00000076258, ENSMUSG00000080790, ENSMUSG00000115936, Shisa9, ENSMUSG00000116520, Ercc4, Mrtfb, Gm25276, Bfar, Pphln1-ps1, Pla2g10os, Rrn3, Bmerb1, Ifitm7, ENSMUSG00000083536, Mir484, Myh11, Cep20,
Abcc1, Snai2, Clxn, ENSMUSG00000069315, ENSMUSG00000116213, Ube2v2, Gm7748, Mzt2, Spidr, Spag6l, Gm49595, Mapk1, ENSMUSG00000084792, Ypel1, Sdf2l1, Ccdc116, Ydjc, Rimbp3, Tmem191, Serpind1, Crkl, Lztr1, Thap7, Gm49785, Lrrc74b,
Slc7a4, Smpd4, Gm18335, Med15, ENSMUSG00000116936, Klhl22, ENSMUSG00000116777, Fam246a, Dgcr2, Gm20518, Tssk2, Ess2, Gsc2, AA914427, Slc25a1, Dgcr6, Prodh, Rtn4r, Zdhhc8, Gm25777, Ranbp1, Trmt2a, Mir1306, Mir3618, Dgcr8,
Mir185, Tango2, Arvcf, ENSMUSG00000092957, ENSMUSG00000087556, Comt, Txnrd2, Gnb1l, Rtl10, 4930588K23Rik, Gp1bb, Septin5, Gm49601, Rps2-ps7, Cldn5, Cdc45, Ufd1, 2510002D24Rik, Gm28539, Hira, Mrpl40, B3gnt5, Yeats2, Gm10241, Map6d1,
ENSMUSG00000116913, Parl, Eif2b5, Ap2m1, Vwa5b2, Gm49748, Mir1224, Camk2n2, Ece2, Psmd2, ENSMUSG00000077239, Fam131a, Polr2h, Thpo, Gm9536, Rps10-ps2, Gm18769, Gm18771, Gm49750, 2510009E07Rik, Map3k13, 1300002E11Rik, Senp2, ENSMUSG00000068487, Gm5809,
ENSMUSG00000082241, Gm15651, Dgkg, Dnajb11, Tbccd1, Gm30505, Hrg, Gm6493, Rfc4, ENSMUSG00000116733, BC106179, Masp1, Rtp4, Gm45338, Gm49515, Sst, Bcl6, Gm37419, Gm18896, P3h2, Cldn1, Il1rap, Gmnc, Fgf12, Plaat1,
Atp13a4, Opa1, Gm49636, Gm26569, 9030404E10Rik, ENSMUSG00000097621, Gm49645, Lrrc15, Tmem44, Lsg1, Fam43a, Xxylt1, Gm18237, Acap2, ENSMUSG00000116946, Gm49736, Bdh1, Gm15743, Gm49695, Gm46560, Gm536, Dlg1, Meltf, Gm15703, Ncbp2,
Ncbp2as2, Gm26419, Pigx, Cep19, Rnf168, ENSMUSG00000116900, Ubxn7, Tm4sf19, Dynlt2b, Slc51a, ENSMUSG00000116957, ENSMUSG00000083903, Muc20, Rubcn, Fyttd1, Lrch3, Iqcg, Rpl35a, Lmln, Mir1947, Osbpl11, Snx4, 1700007L15Rik, Slc12a8, Heg1,
Kalrn, Ccdc14, E130310I04Rik, Hacd2, ENSMUSG00000116840, Sec22a, ENSMUSG00000095160, 1600019K03Rik, Sema5b, Slc49a4, Hspbap1, Gm49728, Parp9, Dtx3l, Wdr5b, Fam162a, Mix23, Gm49653, Casr, Ildr1, ENSMUSG00000095851, Polq, Stxbp5l, Rabl3, Gtf2e1,
Ndufb4, Fstl1, ENSMUSG00000083405, Gpr156, Cfap91, Popdc2, Pla1a, Adprh, ENSMUSG00000097576, Timmdc1, Poglut1, Tmem39a, B4galt4, Upk1b, ENSMUSG00000081444, Gm22500, ENSMUSG00000116573, Lsamp, ENSMUSG00000081824, Drd3, Zdhhc23, Gramd1c, Sidt1, Spice1, Boc,
Mir3081, Gtpbp8, Cd200, Slc9c1, Gm6903, BC016579, Tagln3, Abhd10, Dppa4, Dppa2, Morc1, Gm8670, Cip2a, Dzip3, 1700026J12Rik, Ift57, Bbx, ENSMUSG00000022639, Cblb, Alcam, ENSMUSG00000116919, Nxpe3, Cep97, Rpl24, Gm28037,
Pcnp, Trmt10c, Senp7, Tmem45a, Gm15839, Nit2, ENSMUSG00000097876, Tbc1d23, ENSMUSG00000097896, ENSMUSG00000116877, Filip1l, Cmss1, Col8a1, ENSMUSG00000104456, Dcbld2, ENSMUSG00000086827, St3gal6, Cpox, Cldnd1, Riox2, Crybg3, Arl6, 4930547E14Rik, Epha6, ENSMUSG00000089685,
ENSMUSG00000085783, Nsun3, Gm25986, Arl13b, Pros1, ENSMUSG00000116574, Epha3, 4930453N24Rik, ENSMUSG00000093149, ENSMUSG00000116811, Htr1f, Chmp2b, Gm5221, Cadm2, Gbe1, Robo1, Robo2, Hspa13, Samsn1, Nrip1, ENSMUSG00000050299, E330011O21Rik, Cxadr, Btg3, Chodl,
Gm23083, Ncam2, Mrpl39, Jam2, Gabpa, Atp5pf, Gm49228, ENSMUSG00000115469, Cyyr1, Adamts1, Hemk2, Ltn1, Rwdd2b, Usp16, Cct8, B130034C11Rik, Map3k7cl, Grik1, Gm7667, Krtap13-1, Krtap13, Krtap13-20, Krtap13-21, ENSMUSG00000116553, Gm49704,
ENSMUSG00000046119, Mrap, Gm49727, Epcip, ENSMUSG00000081176, Olig2, Olig1, Gm15966, Ifnar2, Gm7856, Gm7860, Ifngr2, Tmem50b, Cryzl1, Itsn1, Gm15976, Atp5po, ENSMUSG00000087190, Mrps6, Slc5a3, Gm49711, ENSMUSG00000116747, Smim11, Smim34, Kcne1,
ENSMUSG00000097139, Runx1, 1810053B23Rik, 1700029J03Rik, Gm49961, Setd4, Cbr1, Cbr1b, Gm45384, Cbr3, Dop1b, ENSMUSG00000076304, Gm48979, Hlcs, Ripply3, Pigp, Ttc3, ENSMUSG00000116589, Vps26c, Dyrk1a, Gm15971, ENSMUSG00000116822, ENSMUSG00000095435, Kcnj6, Ets2,
1600002D24Rik, Psmg1, Brwd1, ENSMUSG00000117289, Hmgn1, Get1, Lca5l, Sh3bgr, B3galt5, Pcp4, Dscam, Bace2, Mx1, Fam3b, Tmprss2, A630089N07Rik, ENSMUSG00000023795, Gm4829, ENSMUSG00000116838, Tiam2, ENSMUSG00000116620, Gm41517, Ldhal6b, Tmem242, Zdhhc14,
3300005D01Rik, ENSMUSG00000068120, Gm26595, Snx9, Serac1, Gtf2h5, Tulp4, Fbl-ps2, Tmem181a, Dynlt1a, ENSMUSG00000096780, Dynlt1c, Dynlt1f, Ezr, ENSMUSG00000116644, Rsph3b, Gm49719, Tagap1, Rnaset2b, Gm49721, Fndc1, Cep43, Ccr6, Prr18, T2,
T, Pde10a, 6530411M01Rik, Pabpc6, ENSMUSG00000117227, Gm16168, Prkn, Pacrg, ENSMUSG00000099797, Agpat4, Gm49962, Gm6618, Slc22a3, Slc22a2, Slc22a1, Airn, Igf2r, Gm16574, Mas1, Pnldc1, Mrpl18, Tcp1, Acat2, Smok2a, Dact2,
Gm34510, Smoc2, Gm38551, Thbs2, Wdr27, 1600012H06Rik, Phf10, ENSMUSG00000116655, Gm5091, ENSMUSG00000116851, Dll1, Fam120b, Gm49669, Psmb1, Tbp, Pdcd2, Gm7177, Prdm9, ENSMUSG00000116940, Riok2, Gm53028, Gm7531, Gm7217, ENSMUSG00000071273, Ppp2r1a,
Gm49761, Zfp160, Zfp677, Zfp54, Zfp51, Gm49691, Zfp53, Zfp948, Gm49954, Zfp983, ENSMUSG00000117070, Zfp760, Zfp229, Zfp820, Zfp995, ENSMUSG00000117049, Zfp943, Zfp942, ENSMUSG00000099397, Gm49950, Zfp947, Zfp994, Zfp944, Zfp758, Zfp946,
ENSMUSG00000098164, Zfp40, Zfp13, Zscan10, Mmp25, Bicdl2, Tnfrsf12a, Cldn6, Cldn9, Gm53023, Kremen2, 9530082P21Rik, Flywch1, Gm16275, Flywch2, Mir5125, Elob, Prss33, Prss41, Prss32, Prss21, ENSMUSG00000117488, Prss22, Prss27, Kctd5,
Atp6v0c, Tbc1d24, ENSMUSG00000085185, Ntn3, Tedc2, Mir5134, Mir6965, Rnps1, D330041H03Rik, Eci1, E4f1, Pgp, Bricd5, Mlst8, Caskin1, Traf7, Snord60, Rab26os, ENSMUSG00000080342, Npw, Syngr3, Tbl3, Rpl3l, Hs3st6, Hagh,
Fahd1, Mrps34, Eme2, Nme3, Tmem204, Clcn7, Ccdc154, Percc1, Uqcc4, Unkl, Baiap3, Ube2i, Prss34, Gm50085, Tpsab1, Cacna1h, Tekt4, Sstr5, ENSMUSG00000117437, ENSMUSG00000117577, Rpsa-ps6, Gm50026, ENSMUSG00000096451, Mslnl, Ciao3,
Gm50367, Metrn, Fbxl16, Rhot2, Wdr90, Mcrip2, Mettl26, Wfikkn1, Nhlrc4, Prr35, D630044L22Rik, Rab11fip3, Decr2, Nme4, Mrpl28, Arhgdig, Rgs11, Neurl1b, ENSMUSG00000118107, Gm8225, Atp6v0e, Nkx2-5, Gm17382, Kifc5b, Zbtb9,
Gm50253, Uqcc2, Gm50316, 9630028I04Rik, Mir7214, Gm10505, Mir7217, Mir7218, Grm4, Gm16005, ENSMUSG00000082741, Hmga1, Gm49774, Smim29, ENSMUSG00000116884, Nudt3, Gm49741, Rps10, ENSMUSG00000087387, Gm49804, Pacsin1, Spdef, ENSMUSG00000086485, Ilrun, Snrpc,
Bltp3a, Taf11, Gm49801, Anks1, Tcp11, Gm50238, Scube3, Zfp523, ENSMUSG00000117171, Def6, Gm49874, ENSMUSG00000002250, Fance, Rpl10a, Gm49889, Tead3, Tulp1, Fkbp5, ENSMUSG00000066170, ENSMUSG00000097714, Clpsl2, Clps, Lhfpl5, Srpk1, Slc26a8,
Mapk14, Gng5c, Mapk13, Brpf3, Gm49864, Pnpla1, Pnpla1os, 1700030A11Rik, Gm49868, Kctd20, ENSMUSG00000117080, Stk38, Srsf3, Gm16196, ENSMUSG00000117007, Trp53cor1, Cdkn1a, ENSMUSG00000117050, Rab44, Gm18271, Cpne5, Ppil1, Gm50068, Gm10045, Pi16,
ENSMUSG00000117592, Fgd2, Gm36199, Tbc1d22bos, Gm50016, Mdga1, ENSMUSG00000086534, Gm50017, ENSMUSG00000103207, Glo1, Gm50248, Gm50252, ENSMUSG00000118284, ENSMUSG00000092731, Tmprss3, Rsph1, Slc37a1, ENSMUSG00000118295, Pde9a, Ndufv3, Gm38099, Cbs, Rps2-ps8, U2af1, Cryaa,
Sik1, Gm30571, Gm17572, Hsf2bp, Rrp1b, Pdxk-ps, ENSMUSG00000097305, Notch3, Ephx3, Akap8l, A530088E08Rik, Rasal3, Cyp4f39, Cyp4f17, ENSMUSG00000117392, Zfp871, ENSMUSG00000091968, Zfp811, Gm26693, Zfp799, Gm50050, Zfp870, Cyp4f41-ps, Zfp472, Zfp763,
Zfp563, Morc2b, Zfp81, Zfp101, Adamts10, Gm20507, Hnrnpm, Marchf2, ENSMUSG00000089189, Angptl4, ENSMUSG00000092602, Kank3, Ndufa7, Rps28, Cd320, Kifc1, Daxx, BC051226, Tapbp, Gm19412, Rgl2, Pfdn6, Wdr46, B3galt4, Rps18,
Vps52, H2-K2, H2-K1, Ring1, Mir219a-1, Gm26940, Mir219c, Slc39a7, Rxrb, Gm20427, Col11a2, ENSMUSG00000092383, BC051537, Brd2, Gm50336, Gm50335, H2-DMa, Tap1, Psmb9, Psmb8, Tap2, Gm20496, ENSMUSG00000081512, H2-Ab1, ENSMUSG00000083522,
Tsbp1, ENSMUSG00000082103, ENSMUSG00000073420, Btnl7-ps, Notch4, Gm20462, Pbx2, Rnf5, Agpat1, Ppt2, Gm20460, Atf6b, Tnxb, C4b, ENSMUSG00000098809, C4a, Dxo, Whr1, ENSMUSG00000098460, Nelfe, Skic2, C2, Gm20547, Zbtb12, Ehmt2,
Slc44a4, Neu1, 1110038B12Rik, Gm25744, Hspa1b, Gm20481, Lsm2, ENSMUSG00000073415, Vars1, Vwa7, Msh5, Clic1, ENSMUSG00000096022, Ddah2, Mpig6b, Ly6g6c, Ly6g6d, Abhd16a, Csnk2b, Gpank1, D17H6S53E, Gm20522, Bag6, Prrc2a, Gm17705,
Ltb, Mir6973a, Lta, Mir6974, Gm16181, Atp6v1g2, Nfkbil1, Ddx39b, Gm22589, H2-D1, Gm18733, Gm18734, H2-Q1, ENSMUSG00000091655, H2-Q2, H2-Q3, H2-Q4, ENSMUSG00000079505, H2-Q5, H2-Q6, H2-Q7, ENSMUSG00000092278, H2-Q10, Pou5f1, Tcf19,
Cchcr1, Cdsn, 2300002M23Rik, Mucl3, Vars2, Ddr1, Ier3, Flot1, Tubb5, Mdc1, Nrm, Ppp1r18, Dhx16, 2310061I04Rik, Gm16279, Atat1, Mrps18b, Ppp1r10, Mir1894, Mir877, Abcf1, Gnl1, Prr3, ENSMUSG00000092368, H2-T23,
H2-T22, Gm6034, H2-T27, Gm8810, H2-T13, Gm20530, ENSMUSG00000092224, ENSMUSG00000073405, BC023719, H2-T10, ENSMUSG00000092277, H2-T25, Gm9574, 2410017I17Rik, H2-T7, ENSMUSG00000092366, Gm20495, H2-T3, Gm20447, ENSMUSG00000092457, Gm20392, ENSMUSG00000101932, Gm20391, Gm20546, Gm4252,
ENSMUSG00000092317, Rpp21, Trim39, Trim26, Trim15, Trim10, Rnf39, Polr1has, Polr1h, 2410137M14Rik, H2-M5, Zfp57, Gabbr1, ENSMUSG00000092408, Or2i1, H2-M3, ENSMUSG00000106106, ENSMUSG00000045842, 9130008F23Rik, Cenpq, Mmut, Ptchd4, Gm5978, Cd2ap, ENSMUSG00000117011,
Adgrf5, Ankrd66, Pla2g7, Tdrd6, Rcan2, Enpp5, Clic5, Gm49872, ENSMUSG00000089849, Runx2, ENSMUSG00000073394, Supt3, ENSMUSG00000117217, Cdc5l, B230354K17Rik, Gm9104, Spats1, Aars2, Drc5, Tmem151b, Slc35b2, Gm17080, Slc29a1, Gm16172, Mrpl14,
Tmem63b, 1600014C23Rik, Gm35692, ENSMUSG00000117287, Mrps18a, Rsph9, Mad2l1bp, Polr1c, Yipf3, Lrrc73, Slc22a7, Dnph1, Cul9, Rrp36, Ppp2r5d, Pex6, Gnmt, Tbcc, Prph2, ENSMUSG00000062472, Trerf1, Mrps10, ENSMUSG00000096361, Kpna2-ps, Tomm6os,
Mdfi, Gm25201, Foxp4, ENSMUSG00000021545, A730006G06Rik, Trem5, Trem1, Treml2, Treml1, Nfya, Oard1, Apobec2, Tspo2, Gm24071, Lrfn2, ENSMUSG00000105424, Mocs1, Gm20540, Daam2, Kif6, Rftn1, Gm18735, ENSMUSG00000117009, Plcl2, Gm31143,
Satb1, ENSMUSG00000103753, Gm20098, Kcnh8, Gm27217, Gm49914, Kat2b, Sgo1, Ckb-ps2, Ckb-ps1, Slc5a7, ENSMUSG00000090704, St6gal2, Pot1b, Zfp119a, Zfp959, Rpl21-ps6, Zfp119b, Shd, Fsd1, Ubxn6, Plin4, Sema6b, ENSMUSG00000106418, Dpp9,
Mir7b, A230051N06Rik, Fem1a, Tincr, Rpl36, Lonp1, Vmac, Fut4-ps1, Nrtn, Dus3l, Mllt1, Gm49887, Acer1, Clpp, Alkbh7, Pspn, Gtf2f1, ENSMUSG00000109739, Khsrp, Slc25a23, Dennd1c, Tubb4a, Tnfsf9, Gm11110, Cd70,
Vav1, Adgre1, Cntnap5c, Nudt12, Gm23769, Gm49853, Gm49860, Gm9300, ENSMUSG00000117299, Gm18736, Gm49866, Gm49867, Rab31, Ppp4r1, Gm49871, ENSMUSG00000117335, Twsg1, Ankrd12, Gm49927, Ndufv2, Ddx11, Mtcl1, Gm47471, Gm36201, Lama1,
L3mbtl4, Tmem200c, Gm38593, Zbtb14, ENSMUSG00000117069, ENSMUSG00000073374, ENSMUSG00000117053, Gm9598, Dlgap1, ENSMUSG00000097282, Gm9320, Gm16519, Myl12b, Emilin2, Gm49916, Gm4707, Spdyaos, Wdr43, ENSMUSG00000117637, Togaram2, Clip4, Alk, Ypel5, Lbh, Lclat1,
ENSMUSG00000081492, Gm25406, E330032C10Rik, Galnt14, Ehd3, Gm24475, Srd5a2, Gm9316, Memo1, Dpy30, Spast, Slc30a6, ENSMUSG00000117187, Yipf4, Ltbp1, Rasgrp3, Gm26124, Gm50029, Gm50030, Crim1, ENSMUSG00000117648, Fez2, ENSMUSG00000061062, Strn, Gm49863,
Gm18649, Heatr5b, Gpatch11, Eif2ak2, Cebpzos, Prkd3, Qpct, Gm49869, Rmdn2, Cyp1b1, Gm49984, Gm37555, Gm49985, Atl2, Gm6552, ENSMUSG00000117518, Hnrnpll, Galm, Dhx57, Morn2, Arhgef33, Gm10190, Sos1, Cdkl4, Map4k3,
ENSMUSG00000054957, ENSMUSG00000071040, Tmem178, Thumpd2, Gm4601, Pkdcc, Eml4, Cox7a2l, Kcng3, Mta3, ENSMUSG00000117442, ENSMUSG00000117431, Thada, Plekhh2, Dync2li1, Gm49969, Abcg8, Lrpprc, Gm9400, Ppm1b, 1110020A21Rik, Slc3a1, Prepl, Camkmt, ENSMUSG00000098828,
ENSMUSG00000099317, ENSMUSG00000098323, Six3, Gm28528, ENSMUSG00000117422, Srbd1, Prkce, 2010106C02Rik, Epas1, ENSMUSG00000117628, Pigf, Cript, C330024C12Rik, Stpg4, Gm26005, Gm30794, ENSMUSG00000117486, Gm28676, ENSMUSG00000117414, Epcam, Msh2, Kcnk12, Rpl36-ps4, Foxn2, Ppp1r21,
Gm38109, Gtf2a1l, Lhcgr, Nrxn1, ENSMUSG00000073367, ENSMUSG00000093716, ENSMUSG00000071033, ENSMUSG00000105477, ENSMUSG00000043346, Gm49990, ENSMUSG00000117476, ENSMUSG00000117582, Gm20939, Cul2, ENSMUSG00000117395, ENSMUSG00000117565, ENSMUSG00000073647, Gm7400, Mtpap, Gm10556, Gm50065, Gm26575, Zeb1, ENSMUSG00000063087, ENSMUSG00000103138,
Gm34804, Epc1, Mir1893, Gm28529, Gm50077, Rab18, ENSMUSG00000117381, ENSMUSG00000117383, Odad2, Gm18763, Wac, ENSMUSG00000117505, Gm7523, Fzd8, Gm7527, Gm7532, Cetn1, Colec12, Usp14, Abhd3, 4930563E18Rik, Mib1, Gata6os, Cables1, ENSMUSG00000097440,
Gprasp3, Riok3, Rmc1, Lama3, Gm29200, Gm5240, ENSMUSG00000117536, Zfp521, Gm50095, Psma8, Gm50035, E430002N23Rik, Cdh2, ENSMUSG00000117378, Gm7720, Dsc3, Dsg4, Rnf125, Gm6378, Gm7758, Gm50049, Klhl14, 4930426D05Rik, Asxl3, Nol4,
Gm22495, ENSMUSG00000114088, Zscan30, Zfp24, Galnt1, Gm7701, Mir187, Rmp24, Rprd1a, Slc39a6, Elp2, Mocos, Fhod3, ENSMUSG00000054745, Tpgs2, AW554918, Celf4, ENSMUSG00000055771, Slc25a46, ENSMUSG00000092124, Sap130, Ammecr1l, Polr2d, Gm26533, Wdr33,
Gpr17, Gm16344, Iws1, ENSMUSG00000097363, Map3k2, Ercc3, Gypc, Gm25826, Wdr36, Camk4, ENSMUSG00000097710, Stard4, ENSMUSG00000117730, Epb41l4aos, Gm23639, Epb41l4a, Gm24432, Apc, Gm10548, Srp19, Reep5, Pkd2l2, Brd8dc, Cdc23, Gfra3,
Kdm3b, Reep2, Etf1, ENSMUSG00000118145, ENSMUSG00000117727, Gm50146, Paip2, Gm50163, Prob1, Spata24, Gm50318, Dnajc18, Ecscr, Ube2d2a, ENSMUSG00000118358, ENSMUSG00000080529, Psd2, Nrg2, Pfdn1, Eif4ebp3, Sra1, E230025N22Rik, Tmco6, Ndufa2, Ik,
Dnd1, Hars1, Hars2, ENSMUSG00000065145, Pcdha1, Pcdha2, Pcdha3, Gm38225, Pcdha4b, Pcdha4, Pcdha5, Gm37753, Pcdha6, ENSMUSG00000102836, Pcdha7, Gm37388, ENSMUSG00000104240, Pcdha8, Pcdha9, Pcdha11, ENSMUSG00000073594, Pcdha12, Pcdhac1, Pcdhac2, Gm10544,
Gm37446, Slc25a2, Taf7, ENSMUSG00000102827, 3222401L13Rik, Pcdhga1, Gm37118, Pcdhga2, Pcdhga3, Pcdhga4, Pcdhgb2, Pcdhga5, Pcdhga6, Pcdhga7, Pcdhga8, Gm37165, Pcdhgb5, Pcdhgb6, Pcdhga10, Pcdhgb7, Gm26672, Pcdhga11, Pcdhgc3, BC037039, Pcdhgc4,
Gm29994, Mir6979, Fchsd1, Mir6980, Arap3, ENSMUSG00000089983, Dele1, 1700086O06Rik, ENSMUSG00000118193, ENSMUSG00000099488, Fgf1, Pabpc2, Kctd16, Prelid2, Sh3rf2, ENSMUSG00000092935, Pou4f3, Tcerg1, Gpr151, Ppp2r2b, Stk32a, Dpysl3, Jakmip2, Mcc, A930012L18Rik,
Gm4839, ENSMUSG00000118074, Pggt1b, Ccdc112, Gm4840, ENSMUSG00000095541, ENSMUSG00000046487, Ticam2, Tmed7, Cdo1, Lvrn, Arl14epl, Gm22791, Sema6a, Gm6883, Dtwd2, Gm16283, Tnfaip8, ENSMUSG00000086600, Hsd17b4, ENSMUSG00000118088, Prr16, Srfbp1, Lox, Gm41724,
Sncaip, ENSMUSG00000118195, Snx24, Csnk1g3, Gm50366, Gm6942, Gramd2b, Mir1258, Spmip10, Marchf3, C330018D20Rik, Megf10, Prrc1, Fbn2, Slc27a6, Gm23270, Isoc1, Adamts19, Chsy3, ENSMUSG00000073554, Smim3, Dctn4, Rbm22, Rps14, ENSMUSG00000080779,
Cd74, Tcof1, Arsi, Camk2a, Mir6982, Slc6a7, Cdx1, Ppargc1b, Arhgef37, Bvht, Mir145a, Mir143, ENSMUSG00000097324, Il17b, ENSMUSG00000102778, Pcyox1l, Afap1l1, Ablim3, Gm37774, Htr4, Fbxo38, Spink10, 2700046A07Rik, Piezo2, Gm22210,
Txnl1, Wdr7, St8sia3os, ENSMUSG00000118375, Nars1, Gm6978, Atp8b1, Gm50247, Zfp532, ENSMUSG00000117992, Gm37643, Gm50115, Gm50462, Gm50174, Grp, Rax, Ccbe1, Gm15958, Pmaip1, Mc4r, Gm50164, Gnal, Impa2, Cidea, B430212C06Rik,
Prelid3a, Spire1, Psmg2, Cep76, Ldlrad4, Rnmt, Mims1, Mc5r, ENSMUSG00000117889, Tcf4, Rab27b, Gm45879, Gm50261, Gm50262, Dcc, Gm32548, Elac1, Me2, Ska1, Cxxc1, Mbd1, Cfap53, ENSMUSG00000088144, Lipg, Dym,
Zbtb7c, ENSMUSG00000118294, Skor2, Ier3ip1, ENSMUSG00000117732, Hdhd2, Katnal2, Pias2, St8sia5, ENSMUSG00000073532, Loxhd1, Ark2c, A330094K24Rik, Pstpip2, Siglec15, Slc14a1, Gm50178, Pard6g, Gm7447, ENSMUSG00000118373, Txnl4a, Hsbp1l1, ENSMUSG00000097593, D330025C20Rik, Ctdp1,
Gm50209, Sall3, Gm27239, Gm30288, Gm50292, Mbp, Gm50355, 4930445N18Rik, Gm30889, Gm50413, ENSMUSG00000118060, Gm50416, ENSMUSG00000118200, Gm50419, Tshz1, ENSMUSG00000118225, Zfp407, Dipk1c, ENSMUSG00000089760, Cyb5a, Timm21, Fbxo15, ENSMUSG00000118283, Neto1, Cbln2,
Rttn, Mir6359, Dok6, Tmx3, Gm50432, Cpt1a, Tesmin, Gal, Ppp6r3, 1810055G02Rik, Gm36608, Gm50375, Kmt5b, Ndufs8, Aldh3b1, Unc93b1, Acy3, ENSMUSG00000024869, Gm16312, Nudt8, 4833408A19Rik, Ndufv1, Gstp1, Gstp2, Cabp2,
Cdk2ap2, Pitpnm1, Tmem134, Aip, Coro1b, ENSMUSG00000097233, Carns1, Tbc1d10c, Ppp1ca, Gm50251, Gm50230, Clcf1, ENSMUSG00000093346, ENSMUSG00000117873, Pold4, ENSMUSG00000117718, Mir6985, Ssh3, Kdm2a, Rhod, A930001C03Rik, Syt12, 2010003K11Rik, Rce1, Gm21844,
Ccs, Ccdc87, Ctsf, ENSMUSG00000088661, Peli3, Mrpl11, Npas4, B4gat1, Gm50388, Brms1, Cd248, Tmem151a, Rab1b, Gal3st3, ENSMUSG00000118263, Cst6, Eif1ad, Banf1, Sart1, ENSMUSG00000117959, ENSMUSG00000051133, Drap1, AI837181, Fosl1, Ccdc85b,
Mus81, ENSMUSG00000117966, Nscme3l, Snx32, Gm31166, Ovol1, ENSMUSG00000117861, Rnaseh2c, Map3k11, Pcnx3, Gm50315, Kcnk7, Ehbp1l1, Gm16538, Znrd2, Gm50387, Ltbp3, Malat1, Gm37376, ENSMUSG00000098865, Frmd8, Tigd3, Pola2, Slc22a20, Syvn1,
Mrpl49, Fau, Znhit2, Vps51, Naaladl1, Majin, Ppp2r5b, Cdc42bpg, Pygm, Rasgrp2, Nrxn2, Gm14965, Slc22a12, ENSMUSG00000084221, ENSMUSG00000084825, Prdx5, Trmt112, Mir6990, Catsperz, Kcnk4, Nudt22, Trpt1, Stip1, Macrod1, Flrt1,
Cox8a, Naa40, ENSMUSG00000096774, Mark2, Gm50232, Spindoc, ENSMUSG00000099923, Gm18842, Mir6991, Atl3, Plaat3, Plaat5, ENSMUSG00000024761, ENSMUSG00000081596, ENSMUSG00000118280, Slc22a6, Chrm1, 9830166K06Rik, Gm25894, Wdr74, Stx5a, Tex54, Mir6992, Nxf1, Taf6l,
Polr2g, Hnrnpul2, Ttc9c, Bscl2, Lrrn4cl, Uqcc3, Snora57, 1810009A15Rik, Mir5136, Gm49416, B3gat3, ENSMUSG00000114220, Mta2, Tut1, Ahnak, Gm6252, ENSMUSG00000067608, ENSMUSG00000071640, Gm36913, Gm50346, Fads1, Fen1, Tmem258, ENSMUSG00000118330, Lrrc10b,
Tmem138, Cyb561a3, Vwce, Vps37c, Slc15a3, Tmem109, Ccdc86, Ms4a15, Gm336, Gm6501, Ms4a13, 4930526L06Rik, Ms4a4d, Mrpl16, ENSMUSG00000051548, Mir6994, Gm22272, Gm26864, Dtx4, ENSMUSG00000086213, Zfp91, Lpxn, Gm44505, ENSMUSG00000091014, Or5b99,
Tle4, Psat1, ENSMUSG00000057990, Gm10819, Gna14, Prune2, Rfk, Pcsk5, ENSMUSG00000080783, Ostf1, Nmrk1, D030056L22Rik, Trpm6, Rorb, Gda, 1110059E24Rik, Abhd17b, Trpm3, Gm22506, C330002G04Rik, Mamdc2, Gm22144, Ptar1, Apba1, Gm50305,
Entrep1, Pabir1, Pgm5, ENSMUSG00000058927, Kank1, Dmrt1, Dmrt3, Dmrt2, 2610016A17Rik, Gm50379, Smarca2, Vldlr, Pum3, Gm24782, Rfx3, ENSMUSG00000090737, Slc1a1, Plpp6, Spata6l, Ak3, Rcl1, Jak2, Rln1, Cd274, Ermp1,
Ranbp6, Gldc, ENSMUSG00000058816, Dkk1, Cstf2t, Prkg1, ENSMUSG00000114443, Asah2, Atad1, Pten, Lipo3, ENSMUSG00000118513, Stambpl1, Fas, Ch25h, Gm26902, Lipa, Ifit3b, Slc16a12, Gm50173, Pank1, Htr7, Rpp30, Gm47773, Ppp1r3c,
Gm50112, Fgfbp3, A330032B11Rik, Marchf5, Cpeb3, Gm25268, Rpl10-ps6, Kif11, Cyp26c1, Myof, Rbp4, Pde6c, Gm50150, Plce1, Noc3l, ENSMUSG00000117785, Pdlim1, Sorbs1, Aldh18a1, Cc2d2b, Ccnj, ENSMUSG00000097740, Tll2, Pik3ap1, Slit1,
Frat1, Frat2, Rrp12, Pgam1, Zdhhc16, Exosc1, Ankrd2, Hoga1, 4933411K16Rik, Morn4, Pi4k2a, Marveld1, Sfrp5, Golga7b, Crtac1, Hps1, Gm16244, ENSMUSG00000117682, Cnnm1, Gm47936, Gm19179, Gm34636, Cutc, Cox15, 4933403J19Rik,
Cpn1, Erlin1, Cwf19l1, Bloc1s2, Pkd2l1, ENSMUSG00000117958, Scd2, Gm50334, Scd4, Sec31b, Ndufb8, Hif1an, Mir6405, 1700039E22Rik, Gm5246, Mrpl43, Twnk, Kazald1, ENSMUSG00000117848, Tlx1, Tlx1os, ENSMUSG00000100417, Gm29594, Poll, Dpcd,
Fbxw4, Fgf8, Npm3, Gm15491, Kcnip2, Armh3, 4930505N22Rik, Nolc1, Pitx3, Gbf1, ENSMUSG00000093525, Psd, Fbxl15, Arl3, Sfxn2, Borcs7, As3mt, Gm50431, Nt5c2, Ina, Pcgf6, Pdcd11, Atp5mk, Calhm2, Calhm1,
Calhm3, Mir6995, Gm26085, Cfap43, Gsto1, Gsto2, Cfap58, Sorcs3, Rpl13a-ps1, Sorcs1, Gm26629, Ins1, Gm30381, Mxi1, Gm10197, ENSMUSG00000097636, Gm50393, Dusp5, Gm50394, Gm16298, Gpam, ENSMUSG00000118099, Acsl5, Zdhhc6, Vti1a,
Gm22271, Dclre1a, Nhlrc2, Gm32492, Adrb1, Gm50100, ENSMUSG00000067063, Tdrd1, Vwa2, Afap1l2, 4930449E18Rik, Gm50270, Fhip2a, B230217O12Rik, Trub1, Gfra1, Ccdc172, Pnliprp2, Hspa12a, Eno4, Shtn1, Vax1, Kcnk18, Slc18a2, Gm29261,
Emx2, Emx2os, Rab11fip2, ENSMUSG00000091378, ENSMUSG00000043623, Fam204a, Prlhr, Sfxn4, Zfp950, Mplkipl1, Csf2ra, Gm4242, ENSMUSG00000117951, ENSMUSG00000099154, Rpp38, Meig1, Dclre1c, Suv39h2, Cdnf, Msantd7, Hspa14, ENSMUSG00000081278, Gm13181, Fam107b, Frmd4a,
Gm2639, ENSMUSG00000081889, ENSMUSG00000087355, Prpf18, Bend7, Sephs1, Phyh, Ucma, Mcm10, ENSMUSG00000086430, Ccdc3, ENSMUSG00000080820, Camk1d, Nudt5, Cdc123, Sec61a2, ENSMUSG00000085818, Dhtkd1, Upf2, Echdc3, Celf2, Gm13217, Gata3, ENSMUSG00000025783, ENSMUSG00000103570,
Gm23608, Atp5f1c, Kin, Itih5, ENSMUSG00000083900, Prkcq, Gm37851, Rbm17, Il15ra, Ankrd16, ENSMUSG00000080801, Mindy3, Pter, C1ql3, Trdmt1, St8sia6, Cacnb2, ENSMUSG00000075525, ENSMUSG00000104106, Gm13316, Plxdc2, Nebl, Gm13330, Skida1, Mir7655,
Dnajc1, ENSMUSG00000082943, 4930426L09Rik, Pip4k2a, Msrb2, Gm13344, Ptf1a, Ptf1aos, ENSMUSG00000056329, Etl4, ENSMUSG00000083777, Gm13377, Gm13327, Gm13337, Myo3a, ENSMUSG00000082516, Gad2, ENSMUSG00000085353, Apbb1ip, Abi1, Acbd5, ENSMUSG00000081648, Gm13422, Nxph2, ENSMUSG00000081519,
Spopl, ENSMUSG00000083729, Gm13415, Pax8, Cacna1b, Zmynd19, Dph7, Noxa1, Gm13387, Nelfb, Rnf208, Ndor1, Tmem203, Anapc2, Ssna1, Lrrc26, Grin1os, Grin1, Man1b1, Dpp7, Sapcd2, Entpd2, Npdc1, Fut7, Abca2,
Ptgds, Lcn12, C8g, Fbxw5, Traf2, Fcnaos, Tmem141, Bmyc, Sohlh1, Kcnt1, Camsap1, Ubac1, Lhx3, Gm27196, Ccdc187, Dnlz, ENSMUSG00000086779, Snapc4, Pmpca, Entr1, Inpp5e, Notch1, Mir126a, Mir126b, Dipk1b,
ENSMUSG00000082951, Abo, Med22, Rpl7a, Gm23969, Rexo4, Adamts13, Gm13397, Adamtsl2, Fam163b, Dbhos, Dbh, Sardh, Brd3os, Wdr5, Gm25541, Gm13421, Rxra, Col5a1, ENSMUSG00000085766, Olfm1, Pierce1, Mrps2, Rpsa-ps9, Gbgt1,
Ralgds, Tsc1, Ak8, Spaca9, Barhl1, Cfap77, Ttf1, Gm13393, Setx, Ntng2, 6530402F18Rik, Med27, Gm13401, Prrt1b, Coq4, Trub2, Urm1, Mir219a-2, Mir219b, Odf2, ENSMUSG00000088348, Gle1, Sptan1, Set, Pkn3,
Slc39a1-ps, Endog, Spout1, Sh3glb2, Miga2, Dolpp1, Cstad, 1700001O22Rik, Prrx2, Ptges, Tor1b, Tor1a, Gpr107, D330023K18Rik, Hmcn2, Mir6998, Exosc2, Abl1, Gm13427, LOC139307843, Qrfp, Fibcd1, Lamc3, Aif1l, Nup214,
Gm13609, ENSMUSG00000090157, ENSMUSG00000050592, Plpp7, Prrc2b, Pomt1, ENSMUSG00000086216, Uck1, Gm13611, Golga2, Swi5, Mir3154, Mir199b, Dnm1, Ciz1, Bbln, Lcn2, Slc25a25, Naif1, Eeig1, Pip5kl1, ENSMUSG00000075405, Gm23369, Eng, Mir8093,
Fpgs, Ttc16, Ptrh1, Stxbp1, ENSMUSG00000085397, Niban2, Gm13523, Lrsam1, Rpl12, Slc2a8, Angptl2, Gm13537, Ralgps1, ENSMUSG00000085742, Zbtb43, ENSMUSG00000085463, ENSMUSG00000089596, ENSMUSG00000085987, ENSMUSG00000086904, Gm38389, Gapvd1, Hspa5, Cutal, Gm13448, Gm24905,
Traf1, Rab14, Stom, Glt6d2, ENSMUSG00000081421, Gm13446, Gm43760, 9030204H09Rik, Morn5, Ndufa8, Lhx6, Mrrf, Rbm18, ENSMUSG00000085141, ENSMUSG00000087187, Ptgs1, ENSMUSG00000083101, ENSMUSG00000083815, Pdcl, Rc3h2, Strbp, Crb2, Gm27197, Gm13589, Nek6,
Psmb7, ENSMUSG00000083722, ENSMUSG00000085201, Olfml2a, Wdr38, ENSMUSG00000085755, Rpl35, Arpc5l, ENSMUSG00000083240, ENSMUSG00000081999, Lrp1b, Zeb2, Zeb2os, ENSMUSG00000098566, ENSMUSG00000083866, Acvr2a, Orc4, Mbd5, Epc2, Kif5c, Lypd6b, Lypd6, Mmadhc, Gm13483, 1700057H21Rik,
Gm13522, ENSMUSG00000025201, Cacnb4, Stam2, Fmnl2, Rprm, Galnt13, Kcnj3, Nr4a2, ENSMUSG00000084938, 4930555B11Rik, Gm13531, Gm13544, Acvr1c, Acvr1, Upp2, 5330411J11Rik, Dapl1, Cd302, Ly75, Pla2r1, ENSMUSG00000083195, Psmd14, Tbr1, Dpp4,
Ifih1, Gca, Kcnh7, Fign, ENSMUSG00000084104, Grb14, Slc38a11, Mir6337, Scn2a, Csrnp3, Galnt3, Gm28638, Ttc21b, Scn9a, Gm21830, Cers6, Spc25, Lrp2, Bbs5, Fastkd1, ENSMUSG00000083007, Phospho2, Cfap210, Klhl23, Ssb,
Mettl5, ENSMUSG00000085735, Ubr3, Sp5, Erich2, Erich2os, Gad1, Gad1os, Gorasp2, Gm26558, Cybrd1, Dync1i2, Slc25a12, Metap1d, Dlx1, Dlx2, Gm13647, ENSMUSG00000084794, Itga6, Rapgef4, ENSMUSG00000081957, ENSMUSG00000084213, Sp3, Ola1, Sp9,
Scrn3, Cirsr, Wipf1, Chrna1, Chrna1os, Chn1os3, Atf2, Atp5mc3, Evx2, Hoxd13, Hoxd12, Hoxd11, Hoxd10, Hoxd9, Hoxd8, ENSMUSG00000052371, Hoxd3, Gm28230, Hoxd4, Haglr, ENSMUSG00000085015, Hoxd1, Mtx2, Gm14427, Gm13652,
ENSMUSG00000100303, 9430019J16Rik, E030042O20Rik, ENSMUSG00000086813, Ift70b, Ift70a2, Ift70a1, Pde11a, Cyct, Osbpl6, ENSMUSG00000081611, Zfp385b, Gm13661, Cwc22, Gm14460, Itga4, Cerkl, Neurod1, Itprid2, Prdx6b, Dnajc10, Frzb, Gm13689, Nup35, Zfp804a
